Gene set: mrna cleavage and polyadenylation specificity factor complex
Species: Homo sapiens
Database: Harmonizome dataset COMPARTMENTS Text-mining Protein Localization Evidence Scores
Description: A multisubunit complex that binds to the canonical AAUAAA hexamer and to U-rich upstream sequence elements on the pre-mRNA, thereby stimulating the otherwise weakly active and nonspecific polymerase to elongate efficiently RNAs containing a poly(A) signal. (Gene Ontology, GO_0005847)
Set type: cellular component
Association: protein-cellular component associations from automated text-mining of biomedical literature
Measurement: association by text-mining

Genes (17):
CPSF3 CPSF1 CPSF2 PCF11 CPSF4 INTS9 MPZL2 INTS11 SSU72 EEF1G STRBP GGH UBA1 TAT CLPP CDK9 PTPN3
